Gene list: endosomal transport
Species: Homo sapiens
Database: Harmonizome dataset GO Biological Process Annotations 2023
Description: The directed movement of substances into, out of or mediated by an endosome, a membrane-bounded organelle that carries materials newly ingested by endocytosis. It passes many of the materials to lysosomes for degradation. (Gene Ontology, GO_0016197)
Link: http://amigo.geneontology.org/amigo/term/GO_0016197
Set type: biological process
Association: gene-biological process associations from curated gene annotations
Measurement: association by literature curation

Genes (181):
ABCA1, ACAP2, AGAP2, ALMS1, ALS2, ALS2CL, ANKFY1, ANKRD27, ANKRD50, ANXA8, ANXA8L1, AP5B1, AP5M1, AP5S1, AP5Z1, ARF6, ARFRP1, ARHGAP1, ARL1, ARL4C, ASB15, BAIAP3, BET1L, BLOC1S1, BLOC1S2,
BLTP1, CALY, CCDC22, CCDC93, CHMP1A, CHMP1B, CHMP2A, CHMP2B, CHMP3, CLEC16A, CLN5, CLTC, CLTCL1, CMTM6, CORO1C, DCLK1, DCTN1, DENND10, DENND1A, DENND1B, DENND1C, DENND2A, DENND5A, DPY30, EHD1,
EHD2, EHD3, EHD4, EIPR1, ENTR1, EPS15, EPS15L1, ERC1, EVI5, GBF1, GCC2, GGA1, GOSR1, HEATR5A, HEATR5B, HGS, ITSN1, ITSN2, LAMTOR1, LAPTM4B, LMTK2, MAGEL2, MICALL1, MICALL2, MYO5B,
NSG1, NSG2, PHETA1, PHETA2, PICALM, PIKFYVE, PLEKHA3, PLEKHJ1, PREPL, PTPN23, RAB10, RAB11B, RAB11FIP3, RAB11FIP4, RAB13, RAB14, RAB17, RAB29, RAB35, RAB43, RAB6A, RAB6B, RAB6C, RAB6D, RAB7A,
RAB9A, RAB9B, RASSF9, RBSN, RCSD1, REPS1, REPS2, RGP1, RHOBTB3, RIC1, RILP, RNF126, SLC66A2, SNF8, SNX1, SNX12, SNX17, SNX18, SNX2, SNX27, SNX3, SNX33, SNX4, SNX5, SNX6,
SNX7, SNX9, SORT1, SPAG9, SQSTM1, STX10, STX12, STX16, STX5, STX6, TBC1D10A, TBC1D10B, TBC1D10C, TBC1D17, TBC1D23, TBC1D5, TINAGL1, TMCC1, TMEM87A, TMEM87B, TOM1, TRIM27, UBE2O, VAMP3, VAMP4,
VPS16, VPS26A, VPS26B, VPS26C, VPS29, VPS35, VPS35L, VPS39, VPS4A, VPS4B, VPS50, VPS51, VPS52, VPS53, VPS54, VTI1A, VTI1B, WASH2P, WASH3P, WASH4P, WASH6P, WASHC1, WASHC2A, WASHC2C, WASHC3,
WASHC4, WASHC5, WIPF3, YKT6, ZFYVE16, ZFYVE9
